Organism: Mus musculus
Source: Gene Ontology annotations
Aspect: molecular function
Evidence codes: IEA electronic annotation; ISO sequence orthology

Genes annotated directly (2):
- Sult1a1: enables, ISO
- Sult3a1: enables, IEA

GO term: amine sulfotransferase activity
Catalysis of the reaction: 3'-phosphoadenosine 5'-phosphosulfate + an amine = adenosine 3',5'-bisphosphate + a sulfamate.
Identifier: GO:0047685
Synonyms: amine sulphotransferase activity; arylamine sulfotransferase activity
Parent terms: is a sulfotransferase activity
